Gene list: RMGI OVARY
Species: Homo sapiens
Database: Enrichr library Cancer Cell Line Encyclopedia
Set type: genes highly expressed in a cancer cell line relative to other lines
Resource: https://portals.broadinstitute.org/ccle/home

Genes (290):
ABCD4, SRC, WNT2B, XYLT2, THSD4, HOXD1, PPP1R15A, MACROD2, SLC23A1, TSSK2, RXFP1, DNAJC16, LOC440900, B4GALNT3, CLDN10, PTPRR, ZNF853, ZSCAN12P1, APCS, NMT1, HNF1B, LIPC, SLC49A3, CHRD, YIF1B,
SMPDL3B, SPON1, MYOM1, BCL3, CCDC7, LOC100507429, HOXB9, CPXM1, NPC1, IQCF4P, SEC61A1, UBALD2, NOBOX, NFKBIB, RBFOX3, CFAP70, TMEM252, SPATA32, ALDH1A2, LOC84931, PEDS1, HOXB8, HOXD3, ZNF747, DIRAS2,
SMOX, TLX3, MLN, COL25A1, IGSF22, LOC100506083, SLC25A34, UBE2Z, GTF3C5, SLC7A2, LOC100653010, SLC66A1, LOC440028, TPRA1, TINAG, SLC7A8, NPR1, NAGLU, ERN1, LOC100505978, KCNQ2, ZNF496, CWC25, FA2H, PLEKHM2,
CYP4F11, PEX14, PIGO, IGFN1, ACVR1B, SLC39A7, AMN, CSH2, PAX8, RIMKLB, PCSK5, FLJ31356, C2CD4B, PPP1R12C, SLC14A2, DCAF12L1, AAK1, PTPRU, SLC34A2, EIF1, SEMA4A, XDH, SERPINA2, LMAN2, PRODH,
M1AP, PNPLA2, PREB, FILIP1, HOGA1, PRSS22, HSPBP1, LAMA1, IQCF2, ANKRD2, SLC15A1, IL17RE, ATF6B, KDELR1, HMGCL, METTL27, RHBDD3, YIPF2, SLC33A1, CRELD1, RBP4, SIRPB1, C2CD4A, FAM171A2, LOC100505776,
TRIB3, IL6, GH1, LOC100505562, FKBP6, CYP27A1, ATP2B2, PORCN, EMX1, ALX3, MMP7, TRIM61, TMEM39A, DDX52, RBKS, TTTY14, FKRP, CELA3A, RUSF1, CCDC134, CLDN16, HSD17B2, TRIM55, PHYHD1, CNOT3,
SERPING1, B4GALT7, NLRP2, PSORS1C3, CLEC4E, CYP1A1, VTCN1, POLL, PSMD3, EPS8L1, ITPKA, SFTPC, G6PC3, CIMAP1B, VNN1, LOC100128750, SLC35B1, PLBD2, ANKRD40, MMP10, HTR4, LOC400655, C20orf141, SLC35F6, SIRPG,
KCNJ16, IL23A, KLHDC7B, THBD, MKS1, LOC100507218, LOC100507540, SFTA2, FICD, MRPL45, SMG8, ACADS, BTC, BMP6, PLEKHG5, MUL1, PADI1, AWAT1, FAM149A, EDEM2, MRPS23, UBE2U, LOC152586, APOM, TIMD4,
ITGB3, RBCK1, SOX17, SAMD4B, SCAMP4, MMP24, ZIC5, LOC100506272, SLC19A3, LRRC46, FGF18, ADM2, HID1, RORC, LOC100302650, HM13, CA10, ZFPL1, OR3A3, CATSPER1, NFE2L1, HLF, PIK3CD-AS1, GSK3A, LOC100506371,
MNMIP1, CLPTM1, RYR3, TMEM86A, VPS25, SPPL3, WNT7A, POM121L2, CFAP54, C10orf62, BABAM2, COIL, KCNS1, ACAD10, TMEM184A, SKAP1, TXNDC12, TMEM214, RHOF, DNAL4, PIGQ, CLIC6, IGFBP1, MOGAT1, SLC10A2,
SNF8, GTPBP2, ANGPT2, GOSR2, GPR27, QPCTL, SHISA9, MFSD2A, TSSK4, CRYBG2, ZNF114, SLC3A1, TMEM245, RNF151, PSENEN, GPRC5B, ALG12, LOC100652994, FLJ35024, SLC35A2, LOC100506591, LOC404266, MED18, DVL1, GAST,
NT5DC4, MIOX, SYNPO2L, ECE1, ORMDL3, TMEM128, RRP12, NKIRAS2, SNX11, LOC348761, CNNM3, ATF6, LOC100505875, LOC401317, CYP39A1
